# NPHP3-related Meckel-like syndrome

Organism: Homo sapiens
Source: Orphanet rare diseases and associated genes

NPHP3-related Meckel-like syndrome is a rare, genetic, syndromic renal malformation characterized by cystic renal dysplasia with or without prenatal oligohydramnios, central nervous system abnormalities (commonly Dandy-Walker malformation), congenital hepatic fibrosis, and absence of polydactyly.

Associated genes (1):
- NPHP3 (nephrocystin 3): disease-causing germline mutation(s), PMID:18371931

Identifier: ORPHA:3032
Parent terms: is a Syndrome with a Dandy-Walker malformation as a major feature; is a Syndromic renal or urinary tract malformation; is a Genetic syndrome with a Dandy-Walker malformation as a major feature; is a Genetic parenchymatous liver disease; is a Retinal ciliopathy due to mutation in nephronophthisis gene; is a Rare parenchymal liver disease
